Gene set: etv4
Organism: Homo sapiens
Source: Harmonizome dataset GeneRIF Biological Term Annotations
Set type: biological term
Association: gene-biological term associations from literature-supported statements describing functions of genes
Measurement: association by literature curation
ets variant 4.  (NCBI Entrez Gene Database, 2118)

Genes (9):
- CIC (capicua transcriptional repressor)
- ERG (ETS transcription factor ERG)
- ETS2 (ETS proto-oncogene 2, transcription factor)
- DDX5 (DEAD-box helicase 5)
- ETV4 (ETS variant transcription factor 4)
- COP1 (COP1 E3 ubiquitin ligase)
- CANT1 (calcium activated nucleotidase 1)
- MYEOV (myeloma overexpressed)
- KLK2 (kallikrein related peptidase 2)
